phagolysosome
Macaca mulatta, Gene Ontology annotations

A membrane-bounded intracellular vesicle formed by maturation of an early phagosome following the ingestion of particulate material by phagocytosis; during maturation, phagosomes acquire markers of late endosomes and lysosomes.

Identifier: GO:0032010
Parent terms: is a secondary lysosome; is a phagocytic vesicle
Child terms with annotated genes: phagolysosome membrane (1)
Aspect: cellular component
Evidence codes: IEA electronic annotation

Genes annotated directly (1):
- ADAM8 (ADAM metallopeptidase domain 8): located in, IEA

Further genes annotated to more specific terms (1):
MPEG1
